primary autosomal recessive microcephaly 14
Danio rerio, Alliance of Genome Resources disease annotations

A primary autosomal recessive microcephaly that has material basis in homozygous or compound heterozygous mutation in the SASS6 gene on chromosome 1p21.

Identifier: DOID:0070279
Synonyms: MCPH14; SASS6-RELATED CONDITION
Parent terms: is a autosomal recessive primary microcephaly
Evidence codes: IEA electronic annotation

Associated genes (1):
- sass6 (SAS-6 centriolar assembly protein): implicated via orthology, IEA based on SASS6 (Hsa)
